Set: protein destabilization (GO:0031648)
Species: Danio rerio
Database: FishEnrichr library GO Biological Process GeneRIF
Set type: genes linked to the term through PubMed papers that mention both

Genes (9):
efnb1, egr2b, fgf8a, plxna3, ptk2ab, sb:eu779, tbx1, tbx20, wnt11
